Organism: Homo sapiens
Source: DisGeNET, all sources
Class: Disease or Syndrome

Score 0.1 to 0.3 (1):
VEGFA

Score below 0.1, mostly text-mined (25):
VHL, HIF1A, EGFR, SP1, STAT3, TP53, BCL2, CHI3L1, CTNNB1, DPYSL3, ERBB2, F2R, F3, FABP4, MTOR, MB, PCNA, PECAM1, PTGS2, TERC, NRP1, CPEB1, CPEB4, COL18A1, AKT1S1

Disease: Vascular endothelial growth factor overexpression
UMLS: C3267003
